Rela (RELA proto-oncogene, NF-kB subunit)
Rattus norvegicus, TransmiR v3, literature

Activated microRNAs (8):
- rno-mir-1: PMID 25152367
- rno-mir-146b: HSC- t6, ChIP, Luciferase reporter assay; PMID 32833553
- rno-mir-155: cardiomyocytes, ChIP; PMID 33206628
- rno-mir-16: PMID 26654716
- rno-mir-21: feedback loop; PMID 23846691
- rno-mir-211: macrophages, ChIP; PMID 29402831
- rno-mir-29a: feedback loop; PMID 23846691
- rno-mir-31: PMID 26286729
